combined oxidative phosphorylation deficiency 35
Rattus norvegicus, Alliance of Genome Resources disease annotations

A combined oxidative phosphorylation deficiency characterized by global developmental delay with intellectual disability, microcephaly, and early-onset seizures that has material basis in homozygous or compound heterozygous mutation in the TRIT1 gene on chromosome 1p34.2.

Identifier: DOID:0111464
Synonyms: COXPD35; TRIT1 DEFICIENCY; TRIT1-RELATED CONDITION
Parent terms: is a autosomal recessive disease; is a combined oxidative phosphorylation deficiency
Evidence codes: IEA electronic annotation

Associated genes (1):
- Trit1 (tRNA isopentenyltransferase 1): implicated via orthology, IEA based on MOD5 (Sce), TRIT1 (Hsa)
